# TNFSF3

Organism: Rattus norvegicus
Source: Institute of Bioinformatics, Enrichment Map gene sets
Note: members projected from human orthologs

Genes (12):
- Jun (Jun proto-oncogene, AP-1 transcription factor subunit)
- Lta (lymphotoxin alpha)
- Ltb (lymphotoxin beta)
- Ltbr (lymphotoxin beta receptor)
- Nfkb1 (nuclear factor kappa B subunit 1)
- Nfkb2 (nuclear factor kappa B subunit 2)
- Nfkbia (NFKB inhibitor alpha)
- Rela (RELA proto-oncogene, NF-kB subunit)
- Tnfrsf1a (TNF receptor superfamily member 1A)
- Tnfrsf1b (TNF receptor superfamily member 1B)
- Traf2 (Tnf receptor-associated factor 2)
- Traf3 (Tnf receptor-associated factor 3)
